Organism: Homo sapiens
Source: GTRD 20.06 (part 1 of 6)
Method: at least one ChIP-seq meta-cluster of the factor in the promoter, -1000 to +100 bp from the transcription start site

Bound genes (15302):
A1BG, A1BG-AS1, A2M-AS1, A2ML1, AAAS, AACS, AADAT, AAGAB, AAMDC, AARS2, AARSD1, AATBC, AATF, ABAT, ABCA1, ABCA13, ABCA15P, ABCA17P, ABCA2, ABCA3, ABCA7, ABCB10, ABCB4, ABCB6, ABCB7,
ABCB8, ABCB9, ABCC10, ABCC13, ABCC2, ABCC3, ABCC4, ABCC8, ABCC9, ABCD1, ABCD1P2, ABCD3, ABCD4, ABCF1, ABCG1, ABCG2, ABCG4, ABHD1, ABHD11, ABHD12, ABHD15, ABHD16A, ABHD16B, ABHD17A, ABHD18,
ABHD2, ABHD6, ABHD8, ABI2, ABI3, ABITRAM, ABL1, ABL2, ABLIM2, ABLIM3, ABO, ABR, ABRACL, ABT1, ABTB1, ABTB2, ABTB3, AC000035.1, AC000067.1, AC002094.4, AC002310.4, AC002368.1, AC002401.3, AC002456.1, AC002470.1,
AC002472.1, AC002480.4, AC002511.2, AC003070.1, AC003101.2, AC003102.1, AC003688.2, AC003986.1, AC004076.2, AC004080.4, AC004156.1, AC004233.2, AC004466.2, AC004528.1, AC004597.1, AC004637.1, AC004706.1, AC004771.3, AC004771.4, AC004803.1, AC004825.2, AC004854.2, AC004895.1, AC005013.1, AC005034.2,
AC005082.1, AC005224.1, AC005225.2, AC005288.1, AC005306.1, AC005323.2, AC005329.2, AC005329.3, AC005332.1, AC005332.2, AC005342.1, AC005379.1, AC005387.2, AC005486.1, AC005520.5, AC005523.1, AC005544.1, AC005562.1, AC005586.2, AC005597.1, AC005606.2, AC005609.2, AC005618.2, AC005696.1, AC005696.2,
AC005722.4, AC005736.2, AC005746.2, AC005759.1, AC005779.2, AC005785.1, AC005786.2, AC005789.1, AC005856.1, AC005901.1, AC005920.4, AC005954.2, AC005962.1, AC006003.1, AC006013.1, AC006026.3, AC006058.3, AC006115.1, AC006116.9, AC006435.1, AC006449.2, AC006450.1, AC006450.2, AC006487.2, AC006511.4,
AC006538.1, AC007193.1, AC007223.1, AC007250.1, AC007283.1, AC007375.3, AC007384.1, AC007405.2, AC007563.2, AC007637.1, AC007663.3, AC007663.4, AC007686.3, AC007728.3, AC007881.3, AC007922.3, AC007993.2, AC008060.2, AC008060.4, AC008278.1, AC008403.3, AC008494.3, AC008537.4, AC008543.5, AC008555.3,
AC008569.1, AC008608.2, AC008622.2, AC008635.1, AC008667.3, AC008667.4, AC008686.1, AC008735.1, AC008735.2, AC008735.4, AC008736.2, AC008738.1, AC008738.5, AC008738.7, AC008753.2, AC008763.1, AC008764.6, AC008808.1, AC008825.1, AC008897.2, AC008992.1, AC009041.1, AC009041.4, AC009061.1, AC009065.1,
AC009065.5, AC009093.2, AC009097.4, AC009102.2, AC009118.2, AC009119.2, AC009126.1, AC009133.2, AC009133.3, AC009163.7, AC009309.1, AC009403.2, AC009487.1, AC009487.3, AC009495.3, AC009522.1, AC009716.1, AC009720.1, AC009955.3, AC009955.4, AC009961.1, AC010223.1, AC010271.2, AC010319.3, AC010335.1,
AC010451.2, AC010504.1, AC010525.1, AC010536.3, AC010542.4, AC010542.5, AC010618.2, AC010641.1, AC010654.1, AC010719.1, AC010729.2, AC010761.2, AC010761.6, AC010907.1, AC010913.1, AC010969.1, AC010973.2, AC010997.2, AC010997.5, AC011445.2, AC011455.1, AC011461.1, AC011466.3, AC011468.1, AC011474.2,
AC011479.3, AC011484.1, AC011498.2, AC011498.6, AC011510.1, AC011511.3, AC011676.4, AC011815.2, AC011824.4, AC011840.4, AC011901.1, AC012306.2, AC012313.7, AC012313.9, AC012322.1, AC012358.3, AC012363.1, AC012368.2, AC012485.1, AC012508.1, AC012531.1, AC012574.1, AC012615.1, AC012668.2, AC012676.1,
AC012676.3, AC013394.1, AC013565.3, AC015574.1, AC015660.3, AC015712.1, AC015712.4, AC015726.2, AC015795.1, AC015802.4, AC015813.4, AC015819.1, AC015849.2, AC015849.3, AC015849.4, AC015853.2, AC015871.4, AC015909.3, AC015912.3, AC015917.2, AC016027.1, AC016257.1, AC016396.2, AC016405.2, AC016586.1,
AC016590.1, AC016737.2, AC016738.1, AC016876.3, AC017104.1, AC017116.1, AC018521.6, AC018529.1, AC018552.2, AC018552.3, AC018553.2, AC018558.1, AC018558.2, AC018680.1, AC018685.1, AC018730.1, AC018731.1, AC018755.1, AC018766.1, AC018814.1, AC019118.2, AC019131.1, AC019254.2, AC020558.1, AC020558.2,
AC020659.2, AC020907.4, AC020910.5, AC020928.2, AC021016.3, AC021087.4, AC021134.1, AC021188.1, AC021491.1, AC021534.1, AC021549.1, AC021594.2, AC022007.1, AC022098.2, AC022113.1, AC022144.1, AC022148.2, AC022154.1, AC022167.2, AC022182.1, AC022188.1, AC022364.1, AC022400.2, AC022509.3, AC022726.2,
AC022784.3, AC022915.3, AC023389.1, AC023509.3, AC024267.6, AC024361.3, AC024575.1, AC024651.2, AC025183.3, AC025262.1, AC025287.2, AC025521.1, AC025580.3, AC025766.1, AC025810.1, AC026202.2, AC026336.3, AC026368.1, AC026458.2, AC026471.3, AC026471.5, AC026495.1, AC026691.1, AC026740.1, AC026803.2,
AC026954.3, AC027031.2, AC027088.1, AC027290.1, AC027307.1, AC027307.3, AC027449.1, AC027601.3, AC027601.4, AC027644.3, AC027682.5, AC027682.6, AC034102.6, AC034102.7, AC034114.2, AC034206.1, AC034234.1, AC040174.1, AC040934.1, AC040977.1, AC044849.1, AC044873.1, AC048341.2, AC048382.6, AC051649.1,
AC053503.4, AC053503.5, AC055811.3, AC061961.1, AC063976.1, AC063977.6, AC064834.1, AC064871.2, AC067930.1, AC067960.1, AC067969.2, AC068014.1, AC068205.1, AC068385.1, AC068397.1, AC068473.5, AC068580.1, AC068594.1, AC068790.6, AC068831.6, AC068987.2, AC069213.1, AC069285.2, AC069503.3, AC073046.1,
AC073094.1, AC073263.2, AC073314.1, AC073508.3, AC073842.2, AC073862.1, AC074032.1, AC074050.2, AC074050.4, AC074099.1, AC074138.1, AC074194.1, AC074212.1, AC074389.3, AC078802.1, AC078852.1, AC078929.1, AC079031.1, AC079174.1, AC079178.1, AC079305.1, AC079313.2, AC079336.4, AC079447.1, AC079584.1,
AC079610.1, AC079834.2, AC079949.1, AC079949.2, AC080188.1, AC083841.3, AC083880.1, AC084018.1, AC084018.2, AC084125.4, AC084262.1, AC084809.1, AC084864.1, AC087164.1, AC087239.1, AC087289.5, AC087399.1, AC087741.1, AC089987.2, AC090115.1, AC090164.3, AC090358.1, AC090360.1, AC090510.2, AC090607.5,
AC090630.1, AC090826.2, AC090844.2, AC090912.1, AC090970.2, AC091045.1, AC091133.3, AC091153.2, AC091271.1, AC091544.2, AC091564.5, AC091588.1, AC091729.2, AC091965.1, AC092117.1, AC092118.2, AC092119.3, AC092127.1, AC092171.2, AC092171.4, AC092296.4, AC092447.4, AC092634.4, AC092675.2, AC092720.1,
AC093249.2, AC093459.1, AC093503.1, AC093512.1, AC093734.1, AC096536.2, AC096711.2, AC097358.2, AC097639.1, AC097724.1, AC098828.2, AC098850.2, AC098934.4, AC099343.2, AC099552.3, AC099567.1, AC099684.3, AC099786.3, AC100775.1, AC100791.3, AC100793.2, AC100839.2, AC103702.1, AC103739.1, AC103952.1,
AC104002.3, AC104113.1, AC104123.1, AC104129.1, AC104184.1, AC104532.2, AC104564.2, AC104564.3, AC104564.4, AC104662.2, AC104758.2, AC104985.1, AC105345.1, AC105393.2, AC105935.1, AC106028.2, AC106028.4, AC106738.1, AC106739.1, AC106744.1, AC106745.1, AC106782.5, AC106789.1, AC106791.2, AC106820.4,
AC106875.2, AC106886.3, AC107373.2, AC107973.1, AC108002.1, AC108025.1, AC108102.1, AC108134.2, AC108488.1, AC108673.2, AC108865.1, AC109309.1, AC109349.1, AC109460.1, AC109462.2, AC110285.2, AC110285.5, AC110285.6, AC110769.1, AC110769.2, AC112176.1, AC112236.2, AC112907.1, AC112907.3, AC113189.1,
AC113391.2, AC114271.1, AC114341.1, AC114488.3, AC114730.1, AC114730.2, AC114803.1, AC114956.3, AC116021.1, AC116351.2, AC117394.2, AC119403.1, AC119427.1, AC120024.1, AC120114.2, AC120498.10, AC120498.2, AC120498.8, AC121757.1, AC124283.3, AC125494.1, AC125494.3, AC125807.2, AC126175.2, AC126177.3,
AC126773.6, AC127029.2, AC127496.2, AC127496.5, AC127496.6, AC127521.1, AC128687.2, AC128709.1, AC129510.1, AC130343.2, AC131157.1, AC131212.1, AC132217.1, AC132872.1, AC132938.1, AC133552.5, AC133919.1, AC134312.1, AC134312.2, AC134312.3, AC134312.6, AC134349.1, AC134772.1, AC135048.2, AC135048.3,
AC135050.3, AC135178.2, AC135178.4, AC135782.2, AC135782.3, AC137894.1, AC138028.3, AC138207.4, AC138207.7, AC138230.1, AC138466.3, AC138512.1, AC138904.3, AC139149.1, AC139493.2, AC139887.4, AC142472.1, AC144831.1, AC144836.1, AC145207.1, AC145207.2, AC145207.7, AC145285.3, AC145285.6, AC147651.3,
AC211476.2, AC233701.1, AC233702.9, AC242022.1, AC242426.2, AC242426.3, AC243547.2, AC243585.2, AC243773.1, AC243829.1, AC244517.11, AC244517.4, AC244517.7, AC245060.2, AC245100.6, AC245164.1, AC245884.1, ACAA2, ACACA, ACACB, ACAD10, ACAD11, ACAD8, ACAD9, ACADL,
ACADM, ACADS, ACADSB, ACADVL, ACAN, ACAP1, ACAP2, ACAP3, ACAT1, ACAT2, ACBD3, ACBD4, ACBD5, ACBD7, ACCS, ACD, ACE, ACER1, ACER2, ACHE, ACKR2, ACKR3, ACKR5, ACLY, ACO2,
ACOT11, ACOT13, ACOT4, ACOT7, ACOT9, ACOX1, ACOX3, ACOXL, ACP1, ACP2, ACP4, ACP5, ACP6, ACP7, ACR, ACRP1, ACSBG1, ACSF2, ACSF3, ACSL1, ACSL3, ACSL4, ACSL6, ACSS1, ACSS2,
ACSS3, ACTA1, ACTA2, ACTB, ACTBP1, ACTBP14, ACTG1, ACTG1P23, ACTG1P25, ACTL6B, ACTL8, ACTMAP, ACTN1, ACTN2, ACTN3, ACTN4, ACTR1B, ACTR2, ACTR3, ACTR3C, ACTR6, ACTR8, ACVR1C, ACVR2A, ACVRL1,
ACY1, ACY3, ACYP1, ACYP2, AD001527.1, ADAD1, ADAD2, ADAD2-AS1, ADAM10, ADAM11, ADAM12, ADAM15, ADAM18, ADAM23, ADAM30, ADAM32, ADAM33, ADAM5, ADAM6, ADAM8, ADAMTS1, ADAMTS10, ADAMTS13, ADAMTS16, ADAMTS16-DT,
ADAMTS17, ADAMTS18, ADAMTS19, ADAMTS2, ADAMTS20, ADAMTS3, ADAMTS4, ADAMTS5, ADAMTS7, ADAMTS7P1, ADAMTS7P3, ADAMTSL1, ADAMTSL2, ADAMTSL4, ADAMTSL4-AS2, ADAMTSL5, ADAP1, ADAP2, ADARB1, ADARB2, ADAT1, ADAT2, ADAT3, ADCK2, ADCY1,
ADCY10P1, ADCY3, ADCY4, ADCY6-DT, ADCY7, ADCY8, ADCY9, ADCYAP1, ADD1, ADD2, ADD3, ADD3-AS1, ADGB, ADGRA1, ADGRB1, ADGRB2, ADGRB3, ADGRD1, ADGRD2, ADGRE2, ADGRE5, ADGRG1, ADGRG3, ADGRG4, ADGRG5,
ADGRG6, ADGRL1, ADGRL1-AS1, ADGRV1, ADHFE1, ADI1, ADIRF, ADISSP, ADK, ADM, ADM2, ADM5, ADNP, ADNP2, ADO, ADORA1, ADORA2A, ADORA2A-AS1, ADORA2B, ADPGK, ADPRH, ADPRHL1, ADPRM, ADPRS, ADRA1A,
ADRA1D, ADRA2A, ADRM1, ADSL, ADSS1, AEBP1, AEBP2, AEN, AF038458.2, AF129408.1, AF186192.3, AF213884.3, AFAP1L2, AFF2, AFF4-DT, AFG2A, AFG3L1P, AFMID, AFTPH, AGA, AGAP1, AGAP2, AGAP3, AGAP5, AGBL1,
AGBL2, AGBL5, AGBL5-AS1, AGL, AGMAT, AGMO, AGO2, AGO3, AGPAT1, AGPAT2, AGPAT3, AGPAT4, AGPAT5, AGPS, AGPS-DT, AGRN, AGXT, AHCYP4, AHDC1, AHI1, AHI1-DT, AHNAK, AHRR, AHSA1, AHSA2P,
AIF1L, AIFM1, AIFM2, AIFM3, AIG1, AIMP2, AIP, AIPL1, AIRE, AIRIM, AJ011931.1, AJ239328.1, AJAP1, AJM1, AJUBA, AK1, AK2, AK3, AK4, AK5, AK6, AK7, AK9, AKAP1, AKAP1-DT,
AKAP10, AKAP12, AKAP19, AKAP2, AKAP7, AKAP8, AKAP8L, AKAP9, AKIRIN2, AKNA, AKR1A1, AKR1B1, AKR1D1, AKR1E2, AKR7A2, AKR7L, AKT1, AKT1S1, AKT2, AKT3, AKTIP, AL008635.1, AL008729.2, AL020996.1, AL020997.2,
AL021393.1, AL021707.1, AL021707.6, AL021878.2, AL022157.1, AL022313.4, AL022322.1, AL022328.1, AL022328.3, AL023803.3, AL023806.1, AL023881.1, AL031186.1, AL031432.3, AL031587.2, AL031593.1, AL031665.2, AL031709.1, AL031717.1, AL031768.1, AL031963.1, AL034548.1, AL035250.2, AL035420.3, AL035425.2,
AL035701.1, AL049569.1, AL049597.2, AL049780.2, AL049840.4, AL049870.3, AL049874.3, AL080276.2, AL109614.1, AL109811.4, AL109837.2, AL109976.1, AL110292.1, AL117335.1, AL117348.1, AL117379.1, AL118522.1, AL121578.3, AL121672.1, AL121672.3, AL121761.1, AL121820.2, AL132642.1, AL132655.2, AL132656.3,
AL132711.1, AL132855.1, AL133163.3, AL133255.1, AL133346.1, AL133368.2, AL133372.2, AL133387.1, AL133396.2, AL133492.1, AL135905.1, AL135960.1, AL136131.3, AL136307.1, AL136309.4, AL136360.2, AL136982.7, AL137026.1, AL137060.3, AL137078.1, AL137798.1, AL137856.1, AL138762.1, AL138767.1, AL138831.1,
AL138831.2, AL138895.1, AL138918.1, AL138966.2, AL139123.1, AL139130.1, AL139246.1, AL139246.4, AL139286.2, AL139287.1, AL139288.1, AL139412.1, AL139420.2, AL139424.1, AL157400.5, AL157813.1, AL157832.1, AL157888.1, AL157904.1, AL158055.1, AL158151.3, AL158211.3, AL158835.2, AL159153.1, AL160411.1,
AL161645.1, AL161669.1, AL161669.3, AL161729.2, AL161785.3, AL162171.1, AL162231.2, AL162258.2, AL162274.1, AL162274.2, AL162311.3, AL162412.1, AL162426.1, AL353593.1, AL353708.1, AL353708.3, AL353771.1, AL353801.3, AL353803.2, AL353803.4, AL354707.1, AL354811.1, AL354892.1, AL355306.2, AL355310.3,
AL355472.2, AL355490.2, AL355581.1, AL356309.2, AL356481.3, AL356740.3, AL356859.1, AL357033.1, AL357033.3, AL357054.3, AL357078.1, AL357314.1, AL357673.2, AL358473.1, AL359182.1, AL359237.1, AL359258.2, AL359317.1, AL359649.1, AL359711.2, AL359764.1, AL359851.1, AL359878.1, AL359915.1, AL359921.2,
AL360182.2, AL365295.1, AL365436.2, AL390294.1, AL390816.2, AL391095.2, AL391262.1, AL391863.1, AL442128.2, AL445237.1, AL445288.1, AL445645.1, AL445685.1, AL449423.1, AL450306.1, AL450344.3, AL450990.1, AL450992.1, AL451007.2, AL451069.2, AL451085.1, AL499627.1, AL499627.2, AL500522.1, AL512380.2,
AL512598.1, AL512604.3, AL513190.1, AL513211.1, AL513320.1, AL589739.1, AL589765.4, AL589923.1, AL590235.1, AL590714.1, AL590730.1, AL590787.1, AL591167.1, AL591643.1, AL591845.1, AL591895.1, AL592166.1, AL592424.1, AL592464.1, AL592464.2, AL592494.2, AL596087.3, AL596442.2, AL606970.2, AL611929.1,
AL645608.2, AL645608.4, AL645608.5, AL645608.7, AL645608.8, AL645939.4, AL645941.3, AL663074.1, AL691403.2, AL691459.1, AL713866.1, AL731577.2, AL732314.4, AL732314.6, AL807752.2, AL807752.3, AL928654.2, ALAD, ALAS1, ALDH16A1, ALDH18A1, ALDH1A2, ALDH1A3, ALDH1A3-AS1, ALDH1L1,
ALDH1L1-AS2, ALDH1L2, ALDH2, ALDH3A1, ALDH3A2, ALDH3B1, ALDH3B2, ALDH4A1, ALDH5A1, ALDH6A1, ALDH7A1, ALDH9A1, ALDOA, ALDOC, ALG1, ALG11, ALG12, ALG13, ALG1L10P, ALG1L2, ALG1L9P, ALG2, ALG3, ALK, ALKAL1,
ALKAL2, ALKBH5, ALKBH7, ALOX12, ALOX12B, ALOX15, ALOX5, ALOXE3, ALS2CL, ALX1, ALX4, ALYREF, AMACR, AMBP, AMD1, AMDHD1, AMDHD2, AMER1, AMER3, AMH, AMMECR1, AMMECR1L, AMN, AMOT, AMOTL2,
AMPD2, AMPD3, AMPH, AMT, AMZ1, AMZ2, AMZ2P1, ANAPC1, ANAPC10, ANAPC11, ANAPC13, ANAPC2, ANAPC5, ANG, ANGEL1, ANGPTL2, ANGPTL4, ANGPTL6, ANGPTL8, ANHX, ANK1, ANK2, ANKDD1A, ANKDD1B, ANKFY1,
ANKH, ANKHD1, ANKHD1-DT, ANKHD1-EIF4EBP3, ANKK1, ANKLE1, ANKLE2, ANKMY1, ANKMY2, ANKRA2, ANKRD10, ANKRD11, ANKRD12, ANKRD13B, ANKRD13C-DT, ANKRD13D, ANKRD17, ANKRD17-DT, ANKRD18B, ANKRD19P, ANKRD2, ANKRD20A11P, ANKRD20A18P, ANKRD20A5P, ANKRD20A8P,
ANKRD22, ANKRD23, ANKRD24, ANKRD27, ANKRD29, ANKRD30A, ANKRD30B, ANKRD30BL, ANKRD33, ANKRD33B, ANKRD33BP1, ANKRD34B, ANKRD34C-AS1, ANKRD35, ANKRD36, ANKRD36B, ANKRD36BP2, ANKRD36C, ANKRD37, ANKRD39, ANKRD45, ANKRD46, ANKRD52, ANKRD53, ANKRD54,
ANKRD60, ANKRD62, ANKRD9, ANKS1A, ANKS1B, ANKS3, ANKS6, ANKZF1, ANLN, ANO1, ANO4, ANO6, ANO7, ANO9, ANP32A, ANP32B, ANP32BP1, ANP32E, ANPEP, ANTKMT, ANTXR1, ANTXR2, ANTXRL, ANXA11, ANXA2,
ANXA2R-AS1, ANXA3, ANXA4, ANXA6, ANXA8, AOC1, AOC4P, AOPEP, AP000282.1, AP000350.5, AP000355.1, AP000547.3, AP000640.1, AP000692.2, AP000721.2, AP000769.2, AP000808.1, AP000892.1, AP000894.3, AP000894.4, AP000911.1, AP000936.1, AP001029.1, AP001046.1, AP001062.1,
AP001062.3, AP001063.1, AP001094.1, AP001107.2, AP001107.4, AP001107.6, AP001160.3, AP001178.1, AP001198.2, AP001266.1, AP001266.2, AP001267.1, AP001269.4, AP001363.2, AP001412.1, AP001432.1, AP001437.1, AP001442.1, AP001476.1, AP001476.2, AP001476.3, AP001496.2, AP001505.1, AP001619.1, AP001893.3,
AP002478.2, AP002770.1, AP002807.1, AP003068.1, AP003068.3, AP003071.3, AP003419.2, AP003555.2, AP003559.1, AP003680.1, AP003900.1, AP004609.3, AP005131.3, AP005262.2, AP005264.1, AP005328.1, AP005329.3, AP005901.2, AP007216.1, AP1AR, AP1B1, AP1G1, AP1M1, AP1M2, AP1S3,
AP2A1, AP2A2, AP2S1, AP3B2, AP3D1, AP3M1, AP3M2, AP3S1, AP3S2, AP4B1, AP4M1, AP4S1, AP5B1, AP5M1, AP5Z1, APAF1, APBA2, APBA3, APBB1, APBB1IP, APBB2, APBB3, APC, APC2, APCDD1,
APCDD1L, APCDD1L-DT, APEH, APEX2, APH1A, APH1B, API5, APLF, APLN, APLP1, APLP2, APOB, APOBEC3A, APOBEC3B, APOBEC3G, APOL6, APOLTP, APOO, APP, APP-DT, APPBP2, APRT, APTR, APTX, AQP11,
AQP12B, AQP5, AR, ARAF, ARAP1, ARAP2, ARAP2-AS1, ARB2A, ARC, AREG, ARF1, ARF3, ARF5, ARF6, ARFGAP1, ARFGAP3, ARFIP2, ARFRP1, ARGLU1, ARHGAP1, ARHGAP11B-DT, ARHGAP12, ARHGAP17, ARHGAP19, ARHGAP19-SLIT1,
ARHGAP20, ARHGAP21, ARHGAP22, ARHGAP23, ARHGAP25, ARHGAP26, ARHGAP27, ARHGAP27P1-BPTFP1-KPNA2P3, ARHGAP28, ARHGAP30, ARHGAP31-AS1, ARHGAP33, ARHGAP35, ARHGAP36, ARHGAP39, ARHGAP4, ARHGAP40, ARHGAP44, ARHGAP45, ARHGAP5, ARHGAP6, ARHGAP8, ARHGAP9, ARHGDIA, ARHGDIG,
ARHGEF1, ARHGEF10, ARHGEF10L, ARHGEF11, ARHGEF12, ARHGEF15, ARHGEF16, ARHGEF17, ARHGEF17-AS1, ARHGEF19, ARHGEF2, ARHGEF2-AS2, ARHGEF25, ARHGEF26-AS1, ARHGEF3, ARHGEF33, ARHGEF37, ARHGEF39, ARHGEF4, ARHGEF4-AS1, ARHGEF40, ARHGEF6, ARHGEF7, ARHGEF9, ARID1A,
ARID1B, ARID3A, ARID4A, ARID4B, ARID5A, ARIH2OS, ARK2C, ARL1, ARL10, ARL16, ARL2, ARL2-SNX15, ARL2BP, ARL2BPP10, ARL3, ARL4A, ARL4C, ARL4D, ARL6IP1, ARL6IP4, ARL6IP6, ARL8BP1, ARMC1, ARMC2, ARMC3,
ARMC5, ARMC6, ARMC7, ARMC8, ARMC9, ARMCX4, ARMCX5, ARMCX5-GPRASP2, ARMH1, ARMH4, ARNT2, ARNT2-DT, ARPC1A, ARPC1B, ARPC2, ARPC3, ARPC4, ARPC4-TTLL3, ARPC5L, ARPIN, ARPIN-AP3S2, ARPP21, ARRB1, ARRDC1, ARRDC2,
ARSA, ARSD, ARSG, ARSI, ARSK, ART3, ART5, ARTN, ARV1, ARVCF, ARX, ASAH1, ASAH2B, ASAP3, ASB1, ASB10, ASB12, ASB13, ASB16-AS1, ASB2, ASCC2, ASCL2, ASCL5, ASH1L, ASIC1,
ASIC2, ASIC3, ASIC4, ASL, ASNS, ASNSD1, ASPA, ASPDH, ASPG, ASPHD2, ASPSCR1, ASRGL1, ASS1, ASTN1, ASTN2, ASXL1, ASXL3, ASZ1, ATAD1, ATAD2, ATAD2B, ATAD3A, ATAD3B, ATAD3C, ATAT1,
ATCAY, ATE1, ATF3, ATF4, ATF5, ATF7IP, ATF7IP2, ATG10, ATG101, ATG12, ATG16L1, ATG16L2, ATG2A, ATG2B, ATG4A, ATG4B, ATG4D, ATG5, ATG7, ATG9A, ATG9B, ATL1, ATL2, ATL3, ATN1,
ATOH1, ATOH8, ATOSA, ATOSB, ATOX1, ATP10A, ATP10D, ATP11A, ATP11A-AS1, ATP13A1, ATP13A2, ATP13A3, ATP13A4, ATP1A1, ATP1A3, ATP1B1, ATP23, ATP2A1, ATP2A1-AS1, ATP2A2, ATP2A3, ATP2B1, ATP2B1-AS1, ATP2B2, ATP2B3,
ATP2C1, ATP2C2, ATP4A, ATP4B, ATP5F1B, ATP5F1C, ATP5F1D, ATP5F1E, ATP5IF1, ATP5MC2, ATP5MC3, ATP5ME, ATP5MG, ATP5MJ, ATP5MK, ATP5PF, ATP6AP1, ATP6AP1-DT, ATP6AP2, ATP6V0A4, ATP6V0B, ATP6V0C, ATP6V0D1, ATP6V0D1-DT, ATP6V0E1,
ATP6V0E2, ATP6V0E2-AS1, ATP6V1B1, ATP6V1C2, ATP6V1FP1, ATP6V1G1, ATP6V1G2, ATP6V1H, ATP7B, ATP8B1, ATP8B3, ATP8B4, ATP8B5P, ATP9B, ATPAF2, ATPSCKMT, ATR, ATRAID, ATRNL1, ATRX, ATXN10, ATXN2, ATXN2-AS, ATXN2L, ATXN7,
ATXN7L1, ATXN7L2, ATXN7L3, ATXN7L3B, ATXN8OS, AUP1, AURKBP1, AURKC, AVIL, AVP, AVPR1A, AVPR1B, AVPR1B-DT, AVPR2, AXDND1, AXIN1, AXIN2, AXL, AZI2, AZIN2, AZU1, B2M, B3GALNT1, B3GALNT2, B3GALT9,
B3GAT1, B3GAT2, B3GAT3, B3GNT2, B3GNT3, B3GNT4, B3GNT5, B3GNT7, B4GALNT1, B4GALNT2, B4GALNT4, B4GALT1, B4GALT1-AS1, B4GALT2, B4GALT3, B4GALT7, B4GAT1-DT, B9D1, BABAM1, BABAM2, BACC1, BACE1, BACE2, BAD, BAG2,
BAG5, BAG6, BAHCC1, BAIAP2, BAIAP2L1, BAIAP2L2, BAIAP3, BAMBI, BANK1, BANP, BAP1, BARHL1, BARX2, BASP1, BATF3, BAX, BAZ1A, BAZ1A-AS1, BAZ1B, BAZ2B, BBLNP1, BBOF1, BBS2, BBS5, BBS9,
BBX, BCAM, BCAN, BCAP31, BCAR1, BCAR3, BCAT1, BCAT2, BCKDHA, BCKDK, BCL11A, BCL2, BCL2L1, BCL2L11, BCL2L12, BCL2L13, BCL2L2, BCL3, BCL6, BCL6B, BCL7C, BCL9, BCL9L, BCO2, BCOR,
BCORL1, BCR, BCRP3, BCS1L, BDH1, BDKRB1, BDKRB2, BDNF, BEAN1, BECN1, BECN2, BEGAIN, BEND3, BEND3P2, BEST2, BET1L, BEX1, BEX2, BEX3, BEX4, BFAR, BFSP1, BGLAP, BHLHA15, BHLHA9,
BHLHE40, BHLHE41, BHMT, BHMT2, BICD1, BICDL1, BICDL2, BICRA, BICRA-AS2, BID, BIK, BIN1, BIN2, BIN3, BIRC5, BIRC6, BIRC7, BIVM, BLACE, BLCAP, BLM, BLMH, BLNK, BLOC1S2, BLOC1S3,
BLTP2, BLTP3B-DT, BLVRA, BLVRB, BMERB1, BMI1, BMP1, BMP4, BMP6, BMP7, BMP8A, BMPER, BMPR1A, BMPR1AP1, BMPR1B, BMPR2, BMS1, BMS1P17, BNC1, BNC2, BNIP3L, BNIP3P1, BOC, BOD1L2, BOK,
BOLA1, BOLA2P3, BOLL, BOP1, BORA, BORCS5, BORCS8, BPHL, BPI, BPIFB6, BRAF, BRAFP1, BRAP, BRAT1, BRCC3, BRD1, BRD2, BRD3, BRD4, BRD7P5, BRD9, BRDTP1, BRF1, BRI3, BRICD5,
BRINP1, BRINP2, BRIX1, BRME1, BRMS1, BRMS1L, BRPF1, BRPF3, BRSK1, BRSK2, BRWD1, BSCL2, BSG, BSN, BST1, BTBD1, BTBD10, BTBD17, BTBD19, BTBD2, BTBD6, BTBD9, BTD, BTF3L4, BTG1,
BTG2-DT, BTG3, BTG4, BTK, BTN3A1, BTNL9, BUB3, BUD13-DT, BUD23, BUD31, BX072579.2, BX255925.1, BX322557.1, BX323046.1, BX539320.1, BX640514.1, BYSL, BZW1, BZW1-AS1, BZW2, C10orf105, C10orf143, C10orf53, C10orf67, C10orf67-AS1,
C10orf88B, C10orf90, C10orf95-AS1, C11orf21, C11orf24, C11orf68, C11orf91, C11orf96, C12orf42, C12orf57, C13orf46, C14orf119, C14orf180, C14orf39, C15orf40, C15orf61, C16orf46, C16orf86, C16orf89, C16orf95, C16orf95-DT, C17orf100, C17orf107, C17orf47, C17orf67,
C17orf75, C18orf54, C18orf63, C19orf12, C19orf33, C19orf38, C19orf44, C19orf47, C19orf48P, C19orf53, C19orf67, C19orf73, C1GALT1C1, C1GALT1C1L, C1GALT1P3, C1orf122, C1orf146, C1orf159, C1orf162, C1orf167, C1orf167-AS1, C1orf174, C1orf198, C1orf21, C1orf21-DT,
C1orf216, C1orf220, C1orf35, C1orf50, C1orf52, C1orf54, C1orf56, C1orf87, C1orf94, C1QB, C1QL1P1, C1QL2, C1QL3, C1QL4, C1QTNF1, C1QTNF1-AS1, C1QTNF12, C1QTNF2, C1QTNF4, C1QTNF5, C1QTNF6, C1QTNF9, C1QTNF9B, C1RL, C1RL-AS1,
C2, C20orf204, C21orf91, C22orf23, C22orf39, C22orf46P, C2CD4B, C2orf15, C2orf42, C2orf48, C2orf68, C2orf76, C3, C3orf18, C3orf52, C3orf62, C3orf85, C4orf36, C4orf46, C5orf15, C5orf24, C5orf52, C5orf63, C6orf120, C6orf132,
C6orf141, C6orf62, C7, C7orf25, C7orf57, C8orf33, C8orf34, C8orf44, C8orf58, C8orf82, C8orf88, C9, C9orf43, C9orf47, C9orf50, C9orf78, CA10, CA11, CA3, CA4, CA5BP1, CA7, CA9, CAAP1, CAB39L,
CABCOCO1, CABIN1, CABLES1, CABLES2, CABP1-DT, CABP2, CABP4, CABYR, CACFD1, CACHD1, CACNA1A, CACNA1B, CACNA1D, CACNA1E, CACNA1F, CACNA1G, CACNA1G-AS1, CACNA1H, CACNA1I, CACNA2D4, CACNB1, CACNB2, CACNB3, CACNB4, CACNG1,
CACNG2, CACNG6, CACNG7, CACNG8, CACTIN, CACTIN-AS1, CACUL1, CACYBPP3, CADM1, CADM2, CADM3, CADM4, CADPS, CAGE1, CALB1, CALB2, CALCA, CALCB, CALCOCO2, CALCR, CALD1, CALHM2, CALHM4, CALHM6, CALM1,
CALM3, CALML5, CALML6, CALN1, CALR3, CALU, CALY, CAMK2A, CAMK2B, CAMK2D, CAMK2G, CAMK2N1, CAMK2N2, CAMK4, CAMKK1, CAMKK2, CAMKMT, CAMLG, CAMSAP1, CAMSAP2, CAMTA1, CAMTA2, CAND1, CAND2, CANT1,
CANX, CAP1, CAP1P2, CAPG, CAPN1, CAPN1-AS1, CAPN10, CAPN12, CAPN14, CAPN15, CAPN2, CAPN5, CAPNS1, CAPRIN1, CAPRIN2, CAPS2, CAPZA1, CAPZB, CARD10, CARD11, CARD14, CARD9, CARHSP1, CARM1, CARMIL2,
CARMIL3, CARS1, CARS2, CARTPT, CASC2, CASC3, CASK, CASKIN1, CASKIN2, CASP2, CASP3, CASP6, CASP7, CASP8AP2, CASP9, CAST, CASTOR1, CASTOR3P, CASZ1, CAT, CATIP-AS1, CATSPER1, CATSPER2, CATSPER2P2, CATSPERD,
CATSPERE, CATSPERG, CATSPERQ, CATSPERT, CATSPERZ, CAV1, CAV2, CAV2-DT, CAVIN3, CBARP, CBFA2T3, CBLC, CBLN2, CBLN3, CBR1, CBR3-AS1, CBX1, CBX2, CBX3, CBX3P2, CBX6, CBX7, CBX8, CBY1, CC2D1A,
CC2D1B, CC2D2B, CCAR2, CCBE1, CCDC102A, CCDC102B, CCDC106, CCDC110, CCDC112, CCDC116, CCDC12, CCDC120, CCDC122, CCDC124, CCDC125, CCDC126, CCDC127, CCDC13-AS2, CCDC134, CCDC136, CCDC137, CCDC137P1, CCDC138, CCDC142, CCDC144A,
CCDC144CP, CCDC144NL, CCDC150, CCDC154, CCDC157, CCDC159, CCDC160, CCDC162P, CCDC166, CCDC169, CCDC169-SOHLH2, CCDC17, CCDC175, CCDC18, CCDC180, CCDC181, CCDC183, CCDC187, CCDC22, CCDC24, CCDC28B, CCDC33, CCDC38, CCDC40, CCDC42,
CCDC43, CCDC47, CCDC57, CCDC6, CCDC61, CCDC63, CCDC68, CCDC74BP1, CCDC77, CCDC78, CCDC8, CCDC81, CCDC85A, CCDC85C, CCDC86, CCDC86P2, CCDC88A, CCDC88B, CCDC88C, CCDC88C-DT, CCDC9, CCDC91, CCDC92, CCDC92B, CCDC97,
CCER1, CCER2, CCHCR1, CCK, CCKBR, CCN2, CCN3, CCN4, CCN5, CCNA1, CCNB1, CCNB1IP1, CCNB2, CCNC, CCND1, CCND2, CCND3, CCND3P1, CCNE1, CCNE2, CCNF, CCNI2, CCNL1, CCNL2, CCNO,
CCNO-DT, CCNP, CCNQ, CCNYL1, CCNYL2, CCNYL6, CCNYL7, CCPG1, CCR10, CCS, CCSAP, CCSER1, CCT2, CCT4, CCT5, CCT6B, CCT6P1, CCT7, CCZ1P1, CD101-AS1, CD151, CD164, CD164L2, CD19, CD200,
CD22, CD24, CD274, CD276, CD2AP, CD2BP2, CD300LG, CD320, CD37, CD40, CD44, CD44-DT, CD46, CD47, CD58, CD59, CD6, CD7, CD72, CD79B, CD81, CD81-AS1, CD82-AS1, CD8A, CD9,
CD93, CD99, CD99L2, CD99P1, CDAN1, CDC14A, CDC14B, CDC20, CDC20-DT, CDC20P1, CDC25B, CDC25C, CDC27, CDC34, CDC37, CDC37L1, CDC37L1-DT, CDC40, CDC42, CDC42BPA, CDC42BPB, CDC42BPG, CDC42EP3, CDC42EP4, CDC42SE1,
CDC45, CDC50B, CDC7, CDC73, CDCA5, CDCA7L, CDCA7P1, CDCA8, CDH1, CDH11, CDH13-AS2, CDH15, CDH18, CDH18-AS1, CDH2, CDH20, CDH23, CDH24, CDH3, CDH3-AS1, CDH4, CDH5, CDH6, CDH7, CDH8,
CDHR2, CDHR3, CDHR5, CDIN1, CDIP1, CDIPT, CDIPTOSP, CDK10, CDK11A, CDK11B, CDK12, CDK13, CDK14, CDK15, CDK17, CDK18, CDK20, CDK2AP1, CDK2AP2, CDK3, CDK4, CDK5, CDK5R1, CDK5RAP1, CDK5RAP2,
CDK5RAP3, CDK6, CDK6-AS1, CDK8, CDK9, CDKL4, CDKL5, CDKN1A, CDKN1B, CDKN1C, CDKN2A, CDKN2AIP, CDKN2B, CDKN2B-AS1, CDKN2C, CDKN2D, CDNF, CDO1, CDONP1, CDPF1, CDR2, CDR2-DT, CDS1, CDSN, CDT1,
CDX1, CDX2, CDYL-AS1, CDYL2, CEACAM16, CEACAM3, CEACAM4, CEACAM7, CEBPA, CEBPB, CEBPG, CEBPZ, CECR2, CELA1, CELF1, CELF2, CELF3, CELF4, CELF5, CELF6, CELP, CELSR1, CELSR2, CELSR3, CEMIP,
CEMIP2, CEMP1, CENATAC, CENPBD1P, CENPC, CENPCP1, CENPE, CENPF, CENPH, CENPI, CENPM, CENPN, CENPO, CENPP, CENPS, CENPS-CORT, CENPT, CENPX, CEP104, CEP126, CEP131, CEP135, CEP15, CEP164, CEP170,
CEP170B, CEP250, CEP295, CEP350, CEP43, CEP57, CEP57L1, CEP72, CEP76, CEP78, CEP83, CEP83-DT, CEP85, CEP95, CEPT1, CERCAM, CERK, CERKL, CEROX1, CERS1, CERS2, CERS3, CERS4, CERS6, CES2,
CES4A, CETN2, CFAP100, CFAP119, CFAP144, CFAP157, CFAP161, CFAP184, CFAP184-OT1, CFAP206, CFAP20DC, CFAP210, CFAP251, CFAP298, CFAP298-TCP10L, CFAP300, CFAP410, CFAP43, CFAP44, CFAP45, CFAP46, CFAP52, CFAP53, CFAP57, CFAP58

Factor: OGG1 (8-oxoguanine DNA glycosylase)
